SSSCA1
Homo sapiens, Harmonizome dataset Pathway Commons Protein-Protein Interactions

Sjogren syndrome/scleroderma autoantigen 1. This antigen is recognized by a subset of anti-centromere antibodies from patients with scleroderma and/or Sjogren's syndrome. Subcellular localization has not yet been established. [provided by RefSeq, Jul 2008] (NCBI Entrez Gene Database, 10534)

Link: http://www.ncbi.nlm.nih.gov/gene/10534
Set type: interacting protein
Association: protein-protein associations from low-throughput or high-throughput protein-protein interaction data
Measurement: association by data aggregation

Genes (159):
UBC, MCL1, UBR4, EML3, TBCA, ATP6V1B2, DOHH, UBE2V2, FKBP4, NFAT5, NRF1, DCD, LAGE3, FNIP1, FLCN, NOC4L, TACC3, TAGLN2, TRIP6, IL16, LIMD1, UBE4B, CIAPIN1, MCM4, TYMS,
FXR2, KRI1, ATP6V1F, SMC2, CCDC33, STMN2, CCT5, TUBB6, POLE4, VPS26A, GAK, DOK2, CATSPERT, RNF115, SNCG, CCT3, TTLL12, OSBPL3, UBA52, UBE2C, ARHGEF12, OSBPL6, ALMS1, DOK1, BICD2,
HNRNPL, IFT122, POLE, UBE2D1, DSP, CCT7, DSG1, TLE3, SARS1, TTC9C, SEC24A, TAF1, NEURL4, UBE2B, DIAPH1, RPL36AL, WDR36, SULT1A1, FLAD1, UBL7, POLE3, EIF3F, DDX27, VTA1, UFC1,
HNF4A, HERC2, EIF3K, TPD52L2, ARRB2, NFU1, UBE2D2, ZNF207, AP3S1, TRPS1, SH3GLB2, STAT6, HLA-B, AGL, EIF3A, SH3GLB1, PUM2, UBE2V1, GOLGA1, LRRC59, SMG6, PGAM2, EIF3D, UBXN7, AHCY,
VPS4B, MAX, EIF3B, UBQLN1, SUMO2, S100A9, AURKA, EIF3E, EIF3L, LRRC7, THADA, TXN, ANAPC1, EIF3M, PAICS, UCHL3, STMN1, SRXN1, EIF3C, TCOF1, SF3A3, VBP1, AKAP9, QRICH2, CCP110,
SUMO1, TRAPPC6A, EPPK1, SMC4, ANKZF1, TMEM109, SUGT1, EIF3H, PRDX5, PARP4, TOE1, CCNH, TKT, STAM, FNDC11, STAT3, GYS1, MSH2, TES, NME6, OAT, ZRANB2, RUVBL2, PRMT1, CARM1,
UBXN1, TTC1, ZYX, STIP1, FOXC1, USP9X, UBQLN2, USP34, FLNC
